Organism: Homo sapiens
Source: CellMarker 2.0
Tissue: Lung
Condition: Non-small Cell Lung Cancer

Marker genes (11):
- CD44 (CD44 molecule (IN blood group)): experiment (PMID 32373206)
- CDH2 (cadherin 2): experiment (PMID 30814494)
- ETS1 (ETS proto-oncogene 1, transcription factor): experiment (PMID 30814494)
- FN1 (fibronectin 1): experiment (PMID 30814494)
- N-cadherin: experiment (PMID 31395502)
- SNAI1 (snail family transcriptional repressor 1): experiment (PMID 30814494)
- VIM (vimentin): experiment (PMID 30814494)
- VIMENTIN: experiment (PMID 30814494)
- vimentin: experiment (PMID 31395502, 32373206)
- ZEB1 (zinc finger E-box binding homeobox 1): experiment (PMID 30814494)
- ZEB2 (zinc finger E-box binding homeobox 2): experiment (PMID 30814494)

Cell type: Mesenchymal cell, Lung, Non-small Cell Lung Cancer
Cell Ontology: CL:0008019
Papers: EMT is associated with an epigenetic signature of ECM remodeling genes. Cell death & disease 2019 (PMID 30814494) | Synaptotagmin 7 in twist-related protein 1-mediated epithelial - Mesenchymal transition of non-small cell lung cancer. EBioMedicine 2019 (PMID 31395502) | A lab-on-a-disc platform enables serial monitoring of individual CTCs associated with tumor progression during EGFR-targeted therapy for patients with NSCLC. Theranostics 2020 (PMID 32373206)
